CSRNP2 (cysteine and serine rich nuclear protein 2)
Homo sapiens, ChEA3 tissue library, urinary

Content: genes co-expressed with the factor in samples of this tissue

Co-expressed genes (300):
ARHGEF40, TRO, MAGED4, ARHGEF7, NOL4L, PLEKHG1, IP6K2, DCHS1, ZNF423, ING1, ZNF532, TP53BP1, TEAD2, CTDSP2, TCF12, PCDHB15, SYNGAP1, PLEKHG2, ADAMTS7, LMBR1L, FBXL7, RBFOX2, NYNRIN, UBAP2, DCAF5,
FMNL3, IST1, MFAP2, NFATC4, HGSNAT, SLC35E2B, H6PD, MATCAP1, CUL7, LRFN5, NREP, RGL2, NLRP1, NXF1, AC004980.7, CACNB3, APPL2, KBTBD2, MEX3B, EFS, CLIP3, GABBR1, RNF144A, BOC, ZNF10,
TENM4, PCDHGB7, PIP4K2B, MEX3A, MEIS1, ST8SIA2, LHFPL2, C10orf105, MEX3C, ZNF84, RBM14-RBM4, PROCA1, ATAT1, PCDHGC3, C2CD4B, BPIFA3, ZNF160, ZNF516, LZTS1, HDAC7, ROR2, COL26A1, MIDEAS, RP11-1099M24.8, RP11-49P4.7,
PKDCC, KIAA0753, ZNF558, ZBTB5, ADGRA2, LAMA4, TMTC2, RP3-468K18.7, AC004066.2, ZNF521, MYO9B, PTK7, MTCL2, PCBP4, SPATS1, ZNF671, SETP5, FBN3, ZNF609, DLC1, Z95114.7, ZNF496, DIRC1, MMP2, CPXM1,
LPAR2, MAML3, REXO1L12P, MEST, IGLVIV-65, EFNB3, TP53INP1, CH17-39B16.2, OR52J2P, UNC5B, AC104389.2, HEPH, NPIPA1, AL022578.1, CNTFR, PSEN1, TPM4, CTD-2553L13.7, CTC1, RP11-493E3.2, RFPL4AP1, FHIP1B, RP11-475E11.9, ZNF565, GPR173,
ZSWIM2, MICAL1, UBE2H, WASF3, TRAV13-2, KDM5B, U91328.2, PCDHB12, USP42, AD000671.6, ZNF300, TTC31, MAGED4B, RPL12P39, SAXO1, UNC5C, ZNF586, GXYLT1P2, RTL5, GLI3, ENC1, DLG4, GAB2, NMNAT1P5, PACS2,
CBLB, SERPINH1, RP11-529A4.12, PMS2P2, NR2F1, PLD2, RP11-109L13.5, RPS3AP41, MTND2P16, LRRC17, KDM2B, TTC28, PMS2P7, ZNF827, CDH11, FGF6, FHIP2A, ZNF93, CCDC88C, TIA1, ZSWIM6, TMEM100, RP11-24M17.5, TTC17, FSCB,
GPC3, VPS39, MARF1, PARVA, PXDN, CTD-2192J16.24, PPP1R26P4, RP3-407E4.3, DPP10, KCNH2, TMEM198B, RP4-808O4.2, CENPCP1, RP4-575N6.2, PHF21A, MEOX1, PAGE4, COL13A1, NCAM1, NDN, GLI1, RP11-76E16.2, MINDY4, AP000857.2, SLIT1,
FAM120B, MMP23B, ZNF75A, ITGA8, CYLC1, AC108448.2, C19orf48P, AC138969.4, CHRNA1, DNMT3A, USP12PX, DCC, UST, RP11-584P21.4, NNAT, SH3PXD2B, FOXC2, CCN4, ZNF418, RP11-262M14.2, N4BP1, MAGED2, WDR86, EVL, SPRY4,
RP11-383F6.1, EMILIN2, RAB34, KCTD7, CHST1, RP11-481H12.1, MUS81, CUL1P1, OR51A9P, REC8, GPCPD1, WDR6, B4GALNT4, SLFN12, DCHS2, WT1, CDH20, ZNF135, MDK, POGZ, PLXNA3, RIPK1, ETV6, TMC5, TSPOAP1,
SPARC, KIF26B, CTD-2554C21.1, CRACD, MTND4LP30, GDNF, TRIM5, KDM2A, RP11-66N5.2, YEATS2, TSPYL4, PCDHB18P, TJP1, ATP9A, NECTIN2, GLI2, GTF2IRD1, UNCX, HES7, CD248, ZHX2, ZNF248, KCTD10, LA16C-306E5.1, GAS7,
POLI, TMCC3, RP11-342F17.2, ABCB5, ARHGAP17, SMAD4, HTRA3, MARCKSL1, BLTP3A, HSPE1P5, CARD8, ZBTB1, ANKRD10, KHNYN, ACTN4P2, SIX2, ROBO2, TSPYL5, COL1A1, ZNF266, TBC1D5, Z83313.1, IL17RD, FSTL1, AC005559.3
